# Abnormal Vitelline Vein Topology MP:0013986

Organism: Mus musculus
Source: Enrichr library MGI Mammalian Phenotype Level 4 2024
Set type: genes associated with a phenotype
Resource: http://www.informatics.jax.org/

Genes (19):
Slc25a20, Crim1, Adamts3, Chst11, Cmip, Prmt7, Atg16l1, Zmynd11, Sh3pxd2a, Setd5, H13, Nxn, Rala, Cbx6, Traf6, Atp11a, Chtop, Celf4, Prrc2b
